cellular response to interferon-alpha
Mus musculus, Gene Ontology annotations

Any process that results in a change in state or activity of a cell (in terms of movement, secretion, enzyme production, gene expression, etc.) as a result of an interferon-alpha stimulus. Interferon-alpha is a type I interferon.

Identifier: GO:0035457
Synonyms: cellular response to leukocyte interferon; cellular response to lymphoblast interferon; cellular response to lymphoblastoid interferon
Parent terms: is a response to interferon-alpha; is a cellular response to cytokine stimulus
Aspect: biological process
Evidence codes: IDA direct assay; IEA electronic annotation; IMP mutant phenotype; ISO sequence orthology; ISS sequence or structural similarity

Genes annotated directly (15):
- Traf3ip3 (TRAF3 interacting protein 3): acts upstream of or within, IMP PMID:31390091
- Gata3 (GATA binding protein 3): involved in, IEA
- Ifit1bl2 (interferon induced protein with tetratricopeptide repeats 1B like 2): involved in, IEA
- Ifit1 (interferon-induced protein with tetratricopeptide repeats 1): acts upstream of or within, IDA PMID:7896268 | involved in, IEA
- Ifit2 (interferon-induced protein with tetratricopeptide repeats 2): acts upstream of or within, IDA PMID:7896268 | involved in, IEA
- Ifnar1 (interferon (alpha and beta) receptor 1): involved in, IMP PMID:14532120
- Gas6 (growth arrest specific 6): involved in, ISS; IEA; ISO
- Pde12 (phosphodiesterase 12): involved in, IEA; ISO
- Myc (Myc proto-oncogene, bHLH transcription factor): acts upstream of or within, IDA PMID:24795346
- Ifi204 (interferon activated gene 204): involved in, IDA PMID:12513910
- Tpr (translocated promoter region, nuclear basket protein): involved in, IDA PMID:12513910
- Star (steroidogenic acute regulatory protein): involved in, ISO; IEA
- Ro60 (Ro60, Y RNA binding protein): involved in, ISS; IEA; ISO
- Axl (AXL receptor tyrosine kinase): involved in, IEA; ISO
- Ifit1bl1 (interferon induced protein with tetratricpeptide repeats 1B like 1): involved in, IEA

Genes annotated directly: involved in, ISO (6):
Oas1a, Oas1c, Oas1d, Oas1e, Oas1f, Oas1h
